Gene list: (1S,2R)-Naphthalene 1,2-oxide
Species: Homo sapiens
Database: Harmonizome dataset HMDB Metabolites of Enzymes
Description: A naphthalene that has formula C10H8O. (Chemical Entities of Biological Interest Ontology, CHEBI_34001)
Link: http://www.hmdb.ca/metabolites/HMDB60301
Set type: metabolite
Association: protein-metabolite associations by manual literature curation
Measurement: association by literature curation

Genes (20):
EPHX1, GSTA1, GSTA2, GSTA3, GSTA4, GSTA5, GSTK1, GSTM1, GSTM2, GSTM3, GSTM4, GSTM5, GSTO1, GSTO2, GSTP1, GSTT1, GSTT2B, MGST1, MGST2, MGST3
